Relations of Homo sapiens TSPAN5 in MSigDB transcription factor motif sets, through Pathway Commons

TSPAN5 has its expression controlled by AR; CEBPA; CEBPB; FOXF2; FOXO4; GATA1; HNF1A; LEF1; POU2F1.